# maturity-onset diabetes of the young type 10

Organism: Rattus norvegicus
Source: Rat Genome Database disease ontology annotations
Evidence codes: ISO sequence orthology

A maturity-onset diabetes of the young that has material basis in heterozygous mutation in the INS gene on chromosome 11p15.5.

Genes annotated directly (1):
- Ins2 (insulin 2): ISO from OMIM; ISO from ClinVar PMID:20133622

Identifier: DOID:0111108
Synonyms: MODY10
Parent terms: is a maturity-onset diabetes of the young
